Relations of Homo sapiens ZFC3H1 in curated interaction databases, through Pathway Commons

ZFC3H1 interacts with ACTR1A (IntAct/BioGRID) [PMID 26496610]; ADAR (IntAct/BioGRID) [PMID 26496610]; ANAPC15 (BioGRID) [PMID 33961781]; ANGEL2 (IntAct/BioGRID) [PMID 28514442, 33961781]; ANKHD1 (IntAct/BioGRID) [PMID 28514442, 33961781]; ANKRD50 (BioGRID) [PMID 33961781]; APP (IntAct/BioGRID) [PMID 21832049, 26496610, 31413325, 35914814]; BDNF (IntAct) [PMID 32814053]; BMI1 (IntAct) [PMID 34316702]; BRD7 (BioGRID) [PMID 30940648]; BTN2A1 (HPRD) [PMID 16189514]; BUB1B (IntAct/BioGRID) [PMID 25852190]; BUB3 (IntAct/BioGRID) [PMID 26186194, 26496610, 28514442, 33961781]; C1D (IntAct/BioGRID) [PMID 28514442, 33961781]; CADPS (BioGRID) [PMID 32296183]; CARNMT1 (IntAct/BioGRID) [PMID 28514442, 33961781]; CCDC57 (IntAct/BioGRID) [PMID 25416956]; CCDC85B (IntAct/BioGRID/HPRD) [PMID 16189514]; CDC5L (IntAct) [PMID 31413325]; CENPQ (BioGRID) [PMID 33961781]; CEP70 (IntAct/BioGRID) [PMID 25416956]; COG6 (IntAct/BioGRID) [PMID 32296183]; CPSF6 (BioGRID) [PMID 35271311]; CSNK2A1 (IntAct/BioGRID) [PMID 22113938]; CSNK2A2 (IntAct/BioGRID) [PMID 32707033].
ZFC3H1 interacts with CUL7 (IntAct/BioGRID) [PMID 28514442]; DCAF1 (IntAct/BioGRID) [PMID 26496610, 28514442, 33961781]; DDRGK1 (BioGRID) [PMID 32807901]; DDX39B (BioGRID) [PMID 35271311]; DGKZ (BioGRID) [PMID 33961781]; DHX30 (IntAct/BioGRID) [PMID 28514442]; DHX40 (BioGRID) [PMID 34079125]; DHX8 (BioGRID) [PMID 34079125]; DNAJC17 (BioGRID) [PMID 33957083]; DOCK8 (IntAct/BioGRID) [PMID 25416956]; DOT1L (BioGRID) [PMID 35850772]; EIF2B1 (IntAct/BioGRID) [PMID 26496610]; ERCC1 (IntAct/BioGRID) [PMID 28514442]; ERCC4 (IntAct/BioGRID) [PMID 28514442, 33961781]; ESR1 (IntAct/BioGRID) [PMID 31527615]; ESR2 (BioGRID) [PMID 29509190]; EXOSC1 (IntAct/BioGRID) [PMID 26496610]; EXOSC10 (BioGRID) [PMID 29395067]; EXOSC2 (BioGRID) [PMID 33961781]; EXOSC4 (BioGRID) [PMID 33961781]; EXOSC5 (IntAct/BioGRID) [PMID 24981860, 33961781]; EXOSC7 (IntAct/BioGRID) [PMID 26186194, 28514442, 33961781]; FBXO38 (BioGRID) [PMID 30804394]; FBXW8 (IntAct/BioGRID) [PMID 28514442, 33961781]; FGFBP1 (BioGRID) [PMID 33961781].
ZFC3H1 interacts with FMR1 (IntAct) [PMID 31413325]; GAN (BioGRID) [PMID 26460568]; GNL2 (BioGRID) [PMID 33961781]; GOLGA2 (IntAct/BioGRID) [PMID 25416956]; GPN3 (IntAct/BioGRID) [PMID 28514442, 33961781]; GRIK1 (IntAct) [PMID 35914814]; H1-2 (IntAct/BioGRID) [PMID 30021884]; H1-4 (IntAct/BioGRID) [PMID 30021884]; H1-5 (IntAct/BioGRID) [PMID 30021884]; H4C1 (BioGRID) [PMID 30804502]; H4C11 (BioGRID) [PMID 30804502]; H4C12 (BioGRID) [PMID 30804502]; H4C13 (BioGRID) [PMID 30804502]; H4C14 (BioGRID) [PMID 30804502]; H4C15 (BioGRID) [PMID 30804502]; H4C16 (BioGRID) [PMID 30804502]; H4C2 (BioGRID) [PMID 30804502]; H4C3 (BioGRID) [PMID 30804502]; H4C4 (BioGRID) [PMID 30804502]; H4C5 (BioGRID) [PMID 30804502]; H4C6 (BioGRID) [PMID 30804502]; H4C8 (BioGRID) [PMID 30804502]; H4C9 (BioGRID) [PMID 30804502]; HNRNPCL1 (IntAct/BioGRID) [PMID 28514442, 33961781]; HNRNPK (IntAct/BioGRID) [PMID 25416956].
ZFC3H1 interacts with HSF2BP (IntAct/BioGRID) [PMID 32296183]; HTT (IntAct/BioGRID) [PMID 23275563, 32814053]; HULC (BioGRID) [PMID 32572027]; INSYN1 (BioGRID) [PMID 33961781]; ITSN1 (IntAct) [PMID 35914814]; KHDRBS2 (IntAct/BioGRID) [PMID 25416956]; KIF23 (BioGRID) [PMID 31586073]; LARP1 (IntAct/BioGRID) [PMID 28514442]; LARP1B (BioGRID) [PMID 33961781]; LENG8 (IntAct/BioGRID) [PMID 26496610]; LGR4 (BioGRID) [PMID 24639526]; LINC02910 (BioGRID) [PMID 33961781]; MAGEA9 (BioGRID) [PMID 33961781]; MAGEA9B (BioGRID) [PMID 33961781]; MAGEB2 (BioGRID) [PMID 33961781]; MAPK9 (IntAct/BioGRID) [PMID 28514442, 33961781]; MAPKAPK2 (BioGRID) [PMID 33961781]; MCAT (BioGRID) [PMID 33961781]; MEN1 (BioGRID) [PMID 35850772]; MIB1 (BioGRID) [PMID 24239288]; MKRN2 (IntAct/BioGRID) [PMID 28514442]; MKRN3 (IntAct/BioGRID) [PMID 32296183]; MOV10 (IntAct/BioGRID) [PMID 28514442, 33961781]; MPHOSPH6 (IntAct/BioGRID) [PMID 26496610, 33961781]; MRPS11 (IntAct/BioGRID) [PMID 28514442, 33961781].
ZFC3H1 interacts with MRPS14 (IntAct/BioGRID) [PMID 28514442]; MRPS15 (BioGRID) [PMID 33961781]; MRPS23 (IntAct/BioGRID) [PMID 28514442]; MRPS24 (IntAct/BioGRID) [PMID 28514442, 33961781]; MRPS25 (IntAct/BioGRID) [PMID 26496610]; MRPS31 (IntAct/BioGRID) [PMID 28514442]; MRPS35 (IntAct/BioGRID) [PMID 28514442]; MRPS5 (IntAct/BioGRID) [PMID 28514442, 33961781]; MRPS7 (IntAct/BioGRID) [PMID 28514442, 33961781]; MTERF3 (IntAct/BioGRID) [PMID 28514442]; MTREX (IntAct/BioGRID) [PMID 26496610]; MTUS2 (IntAct/BioGRID) [PMID 25416956]; MYB (IntAct) [PMID 20195357]; MYCN (BioGRID) [PMID 35013218]; MYH13 (IntAct/BioGRID) [PMID 26496610]; NCBP2 (BioGRID) [PMID 29395067]; NINL (IntAct/BioGRID) [PMID 16189514]; NOL6 (IntAct/BioGRID) [PMID 28514442]; NOP56 (BioGRID) [PMID 34079125]; NUP43 (BioGRID) [PMID 37689310]; PABPC4 (IntAct/BioGRID) [PMID 28514442]; PAPOLG (IntAct/BioGRID) [PMID 26496610, 33961781]; PCID2 (IntAct/BioGRID) [PMID 26496610]; PIBF1 (BioGRID) [PMID 32296183]; PLEKHA4 (BioGRID) [PMID 31091453].
ZFC3H1 interacts with POLR1E (BioGRID) [PMID 34079125]; POLR1G (BioGRID) [PMID 34079125]; PPHLN1 (IntAct/BioGRID) [PMID 28514442, 33961781]; PPP1CC (BioGRID) [PMID 30344098]; PPP2CA (IntAct/BioGRID) [PMID 28514442, 33961781]; PPP2R2D (IntAct/BioGRID) [PMID 28514442, 33961781]; PPP2R3A (IntAct/BioGRID) [PMID 28514442, 33961781]; PRMT6 (IntAct/BioGRID) [PMID 28514442, 33961781]; PSENEN (BioGRID) [PMID 33961781]; PTCD3 (IntAct/BioGRID) [PMID 28514442, 33961781]; PURG (BioGRID) [PMID 33961781]; RALY (IntAct/BioGRID) [PMID 28514442]; RBM27 (IntAct/BioGRID) [PMID 26496610]; RBM45 (IntAct/BioGRID) [PMID 28514442, 33961781]; RNF4 (BioGRID) [PMID 29180619]; RPAP2 (IntAct/BioGRID) [PMID 28514442, 33961781]; RPL13A (BioGRID) [PMID 33961781]; RPL36 (IntAct/BioGRID) [PMID 30021884]; RPL4 (BioGRID) [PMID 33961781]; RTCB (BioGRID) [PMID 35271311]; SDHAP2 (BioGRID) [PMID 33961781]; SIRT6 (BioGRID) [PMID 34244565]; SLBP (IntAct/BioGRID) [PMID 28514442, 33961781]; SLX4 (BioGRID) [PMID 37071664]; SMYD2 (IntAct/BioGRID) [PMID 28514442, 33961781].
ZFC3H1 interacts with SNRNP40 (BioGRID) [PMID 37689310]; SNRPA (BioGRID) [PMID 35271311]; SPAG5 (IntAct/BioGRID) [PMID 25416956]; SRGN (IntAct/BioGRID) [PMID 26496610]; SRPK2 (BioGRID) [PMID 26167880]; SRRT (IntAct/BioGRID) [PMID 28514442, 33961781]; SRSF6 (BioGRID) [PMID 33961781]; SSRP1 (BioGRID) [PMID 35271311]; STAU1 (BioGRID) [PMID 36232890]; SUFU (IntAct/BioGRID) [PMID 28514442, 33961781]; SYK (IntAct/BioGRID) [PMID 32707033]; TACC3 (IntAct/BioGRID) [PMID 28514442]; TBC1D1 (IntAct/BioGRID) [PMID 28514442, 33961781]; TBCE (IntAct/BioGRID) [PMID 28514442, 33961781]; THOC1 (IntAct/BioGRID) [PMID 26496610]; TIPARP (BioGRID) [PMID 35439318]; TMEM14B (BioGRID) [PMID 33961781]; TNIK (IntAct) [PMID 31413325]; TP53BP1 (IntAct/BioGRID) [PMID 29656893]; TPM3 (BioGRID) [PMID 33961781]; TRIM27 (IntAct/BioGRID) [PMID 25416956]; UNC119B (IntAct/BioGRID) [PMID 26496610]; UPF1 (IntAct/BioGRID) [PMID 28514442]; VIRMA (BioGRID) [PMID 29507755]; VPS26B (IntAct/BioGRID) [PMID 28514442, 33961781].
ZFC3H1 interacts with VPS72 (BioGRID) [PMID 22939629]; YLPM1 (BioGRID) [PMID 33961781]; ZC3H18 (IntAct/BioGRID) [PMID 28514442, 29298432, 33961781]; ZC3H3 (IntAct/BioGRID) [PMID 26496610]; ZDHHC17 (IntAct/BioGRID) [PMID 24705354]; ZNF326 (BioGRID) [PMID 33961781]; ZNF330 (BioGRID) [PMID 34079125]; ZNF467 (BioGRID) [PMID 33961781]; ZRANB1 (BioGRID) [PMID 33853758].
ZFC3H1 is in a complex with MTREX (IntAct) [PMID 14681455, 31950173, 35048984]; PABPN1 (IntAct) [PMID 14681455, 31950173, 35048984]; RBM26 (IntAct) [PMID 14681455, 31950173, 35048984]; RBM27 (IntAct) [PMID 14681455, 31950173, 35048984]; ZC3H3 (IntAct) [PMID 14681455, 31950173, 35048984].